AZD1283
Homo sapiens, Probes & Drugs

Targets (5):
- CYP3A4 (cytochrome P450 family 3 subfamily A member 4): biochemical pActivity 4.7
- DRD3 (dopamine receptor D3): biochemical pActivity 5.55
- CYP2C9 (cytochrome P450 family 2 subfamily C member 9): biochemical pActivity 5.48
- CHRM2 (cholinergic receptor muscarinic 2): biochemical pActivity 5.04
- P2RY12 (purinergic receptor P2Y12): antagonist; biochemical pActivity 8.0; cellular pActivity 7.76
